LY9 (Homo sapiens): relations recorded in MSigDB transcription factor motif sets

LY9 has its expression controlled by CBFA2T2; CBFA2T3; RUNX1.